microRNA set: Bcl11b
Species: Mus musculus
Database: miEAA, TransmiR Transcription factors precursor

microRNAs (529):
mmu-let-7f-2, mmu-let-7g, mmu-let-7i, mmu-mir-101a, mmu-mir-101b, mmu-mir-101c, mmu-mir-103-1, mmu-mir-103-2, mmu-mir-106b, mmu-mir-107, mmu-mir-1190, mmu-mir-1192, mmu-mir-1198, mmu-mir-1199, mmu-mir-12180, mmu-mir-12182, mmu-mir-12185, mmu-mir-12186, mmu-mir-12187, mmu-mir-12188, mmu-mir-12191, mmu-mir-12192, mmu-mir-12193, mmu-mir-12196, mmu-mir-12197,
mmu-mir-12201, mmu-mir-12202, mmu-mir-126a, mmu-mir-126b, mmu-mir-1271, mmu-mir-128-1, mmu-mir-128-2, mmu-mir-1291, mmu-mir-1306, mmu-mir-130b, mmu-mir-139, mmu-mir-140, mmu-mir-141, mmu-mir-142a, mmu-mir-146b, mmu-mir-147, mmu-mir-148b, mmu-mir-150, mmu-mir-151, mmu-mir-155, mmu-mir-15a, mmu-mir-15b, mmu-mir-16-1, mmu-mir-16-2, mmu-mir-1668,
mmu-mir-17, mmu-mir-181a-2, mmu-mir-181b-2, mmu-mir-181c, mmu-mir-181d, mmu-mir-1839, mmu-mir-1843a, mmu-mir-1843b, mmu-mir-185, mmu-mir-186, mmu-mir-188, mmu-mir-1892, mmu-mir-1893, mmu-mir-1894, mmu-mir-1896, mmu-mir-1898, mmu-mir-18a, mmu-mir-1902, mmu-mir-1903, mmu-mir-1904, mmu-mir-1907, mmu-mir-191, mmu-mir-1927, mmu-mir-1929, mmu-mir-1930,
mmu-mir-1931, mmu-mir-1932, mmu-mir-1933, mmu-mir-1934, mmu-mir-1936, mmu-mir-1938, mmu-mir-193a, mmu-mir-1943, mmu-mir-1945, mmu-mir-1946b, mmu-mir-1947, mmu-mir-1949, mmu-mir-1950, mmu-mir-1951, mmu-mir-1954, mmu-mir-1955, mmu-mir-1956, mmu-mir-1958, mmu-mir-195a, mmu-mir-1960, mmu-mir-1964, mmu-mir-1966, mmu-mir-1967, mmu-mir-1970b, mmu-mir-1970c,
mmu-mir-1981, mmu-mir-1982, mmu-mir-1983, mmu-mir-19a, mmu-mir-19b-1, mmu-mir-1b, mmu-mir-200c, mmu-mir-207, mmu-mir-20a, mmu-mir-210, mmu-mir-211, mmu-mir-219a-1, mmu-mir-219a-2, mmu-mir-22, mmu-mir-23a, mmu-mir-23b, mmu-mir-24-1, mmu-mir-24-2, mmu-mir-25, mmu-mir-26a-1, mmu-mir-26a-2, mmu-mir-26b, mmu-mir-27a, mmu-mir-27b, mmu-mir-2861,
mmu-mir-28a, mmu-mir-301a, mmu-mir-301b, mmu-mir-3057, mmu-mir-3058, mmu-mir-3060, mmu-mir-3061, mmu-mir-3062, mmu-mir-3064, mmu-mir-3066, mmu-mir-3067, mmu-mir-3068, mmu-mir-3069, mmu-mir-3074-2, mmu-mir-3075, mmu-mir-3076, mmu-mir-3077, mmu-mir-3079, mmu-mir-3082, mmu-mir-3083b, mmu-mir-3084-1, mmu-mir-3084-2, mmu-mir-3086, mmu-mir-3087, mmu-mir-3088,
mmu-mir-3091, mmu-mir-3094, mmu-mir-3097, mmu-mir-3098, mmu-mir-30c-1, mmu-mir-30e, mmu-mir-3101, mmu-mir-3102, mmu-mir-3103, mmu-mir-3109, mmu-mir-3112, mmu-mir-3113, mmu-mir-32, mmu-mir-320, mmu-mir-322, mmu-mir-326, mmu-mir-33, mmu-mir-331, mmu-mir-339, mmu-mir-340, mmu-mir-342, mmu-mir-343, mmu-mir-345, mmu-mir-3473a, mmu-mir-3473c,
mmu-mir-3473d, mmu-mir-3473e, mmu-mir-3473f, mmu-mir-3473g, mmu-mir-3474, mmu-mir-350, mmu-mir-351, mmu-mir-3535, mmu-mir-3547, mmu-mir-3569, mmu-mir-3618, mmu-mir-362, mmu-mir-3620, mmu-mir-378a, mmu-mir-3960, mmu-mir-3968, mmu-mir-3971, mmu-mir-423, mmu-mir-425, mmu-mir-449a, mmu-mir-449b, mmu-mir-449c, mmu-mir-455, mmu-mir-466q, mmu-mir-491,
mmu-mir-497a, mmu-mir-497b, mmu-mir-500, mmu-mir-501, mmu-mir-503, mmu-mir-504, mmu-mir-5046, mmu-mir-505, mmu-mir-5098, mmu-mir-5100, mmu-mir-5101, mmu-mir-5103, mmu-mir-5104b, mmu-mir-5112, mmu-mir-5113, mmu-mir-5114, mmu-mir-5116, mmu-mir-5121, mmu-mir-5122, mmu-mir-5123, mmu-mir-5125, mmu-mir-5129, mmu-mir-5130, mmu-mir-5131, mmu-mir-5132,
mmu-mir-5133, mmu-mir-5134, mmu-mir-5135, mmu-mir-5136, mmu-mir-532, mmu-mir-546, mmu-mir-5615-1, mmu-mir-5618, mmu-mir-5619, mmu-mir-5620, mmu-mir-5621, mmu-mir-5622, mmu-mir-5623, mmu-mir-5624, mmu-mir-5625, mmu-mir-5627, mmu-mir-574, mmu-mir-599, mmu-mir-6236, mmu-mir-6345, mmu-mir-6359, mmu-mir-6368, mmu-mir-6371, mmu-mir-6374, mmu-mir-6376,
mmu-mir-6383, mmu-mir-6387, mmu-mir-6391, mmu-mir-6396, mmu-mir-6397, mmu-mir-6399, mmu-mir-6400, mmu-mir-6407, mmu-mir-6409, mmu-mir-6418, mmu-mir-6516, mmu-mir-652, mmu-mir-6537, mmu-mir-6538, mmu-mir-6539, mmu-mir-6541, mmu-mir-664, mmu-mir-671, mmu-mir-6769b, mmu-mir-678, mmu-mir-681, mmu-mir-686, mmu-mir-687, mmu-mir-688, mmu-mir-6896,
mmu-mir-6897, mmu-mir-6898, mmu-mir-6899, mmu-mir-6900, mmu-mir-6902, mmu-mir-6904, mmu-mir-6905, mmu-mir-6907, mmu-mir-6908, mmu-mir-6909, mmu-mir-6910, mmu-mir-6911, mmu-mir-6912, mmu-mir-6913, mmu-mir-6914, mmu-mir-6915, mmu-mir-6916, mmu-mir-6917, mmu-mir-6918, mmu-mir-6919, mmu-mir-692-1, mmu-mir-6920, mmu-mir-6921, mmu-mir-6922, mmu-mir-6924,
mmu-mir-6925, mmu-mir-6926, mmu-mir-6928, mmu-mir-6929, mmu-mir-693, mmu-mir-6930, mmu-mir-6931, mmu-mir-6932, mmu-mir-6933, mmu-mir-6936, mmu-mir-6937, mmu-mir-6938, mmu-mir-6939, mmu-mir-6942, mmu-mir-6943, mmu-mir-6944, mmu-mir-6945, mmu-mir-6946, mmu-mir-6947, mmu-mir-6948, mmu-mir-695, mmu-mir-6951, mmu-mir-6952, mmu-mir-6953, mmu-mir-6954,
mmu-mir-6955, mmu-mir-6956, mmu-mir-6957, mmu-mir-6958, mmu-mir-6959, mmu-mir-6960, mmu-mir-6961, mmu-mir-6962, mmu-mir-6963, mmu-mir-6964, mmu-mir-6965, mmu-mir-6966, mmu-mir-6967-1, mmu-mir-6967-2, mmu-mir-6968, mmu-mir-697, mmu-mir-6970, mmu-mir-6971, mmu-mir-6973a, mmu-mir-6974, mmu-mir-6975, mmu-mir-6976, mmu-mir-6977, mmu-mir-6979, mmu-mir-698,
mmu-mir-6982, mmu-mir-6984, mmu-mir-6986, mmu-mir-6987, mmu-mir-6988, mmu-mir-6990, mmu-mir-6991, mmu-mir-6992, mmu-mir-6993, mmu-mir-6994, mmu-mir-6995, mmu-mir-6996, mmu-mir-6997, mmu-mir-6998, mmu-mir-6999, mmu-mir-700, mmu-mir-7001, mmu-mir-7002, mmu-mir-7003, mmu-mir-7004, mmu-mir-7006, mmu-mir-7007, mmu-mir-7008, mmu-mir-7009, mmu-mir-7012,
mmu-mir-7013, mmu-mir-7015, mmu-mir-7016, mmu-mir-7017, mmu-mir-7019, mmu-mir-702, mmu-mir-7020, mmu-mir-7021, mmu-mir-7022, mmu-mir-7023, mmu-mir-7024, mmu-mir-7026, mmu-mir-7027, mmu-mir-7028, mmu-mir-7029, mmu-mir-7030, mmu-mir-7031, mmu-mir-7032, mmu-mir-7033, mmu-mir-7034, mmu-mir-7035, mmu-mir-7036a, mmu-mir-7036b, mmu-mir-7037, mmu-mir-7038,
mmu-mir-7039, mmu-mir-704, mmu-mir-7040, mmu-mir-7041, mmu-mir-7042, mmu-mir-7043, mmu-mir-7046, mmu-mir-7048, mmu-mir-7049, mmu-mir-705, mmu-mir-7050, mmu-mir-7051, mmu-mir-7052, mmu-mir-7053, mmu-mir-7054, mmu-mir-7055, mmu-mir-7058, mmu-mir-7059, mmu-mir-706, mmu-mir-7060, mmu-mir-7061, mmu-mir-7063, mmu-mir-7064, mmu-mir-7065, mmu-mir-7067,
mmu-mir-7068, mmu-mir-7069, mmu-mir-707, mmu-mir-7071, mmu-mir-7073, mmu-mir-7075, mmu-mir-7077, mmu-mir-7078, mmu-mir-7079, mmu-mir-7081, mmu-mir-7082, mmu-mir-7085, mmu-mir-7086, mmu-mir-7087, mmu-mir-7088, mmu-mir-7089, mmu-mir-709, mmu-mir-7090, mmu-mir-7091, mmu-mir-7093, mmu-mir-7094-1, mmu-mir-7094-2, mmu-mir-7115, mmu-mir-7116, mmu-mir-713,
mmu-mir-718, mmu-mir-719, mmu-mir-721, mmu-mir-7212, mmu-mir-7219, mmu-mir-7220, mmu-mir-7227, mmu-mir-7231, mmu-mir-7237, mmu-mir-744, mmu-mir-7578, mmu-mir-760, mmu-mir-761, mmu-mir-762, mmu-mir-7646, mmu-mir-7647, mmu-mir-7648, mmu-mir-7650, mmu-mir-7653, mmu-mir-7654, mmu-mir-7655, mmu-mir-7656, mmu-mir-7657, mmu-mir-7658, mmu-mir-7659,
mmu-mir-7660, mmu-mir-7661, mmu-mir-7663, mmu-mir-7664, mmu-mir-7665, mmu-mir-7666, mmu-mir-7667, mmu-mir-7668, mmu-mir-7669, mmu-mir-7670, mmu-mir-7671, mmu-mir-7672, mmu-mir-7674, mmu-mir-7675, mmu-mir-7677, mmu-mir-7679, mmu-mir-7682, mmu-mir-7687, mmu-mir-7688, mmu-mir-7a-1, mmu-mir-7b, mmu-mir-8092, mmu-mir-8093, mmu-mir-8094, mmu-mir-8095,
mmu-mir-8096, mmu-mir-8097, mmu-mir-8098, mmu-mir-8099-1, mmu-mir-8101, mmu-mir-8102, mmu-mir-8103, mmu-mir-8104, mmu-mir-8105, mmu-mir-8106, mmu-mir-8107, mmu-mir-8108, mmu-mir-8109, mmu-mir-8112, mmu-mir-8113, mmu-mir-8114, mmu-mir-8115, mmu-mir-8116, mmu-mir-8118, mmu-mir-8119, mmu-mir-8120, mmu-mir-875, mmu-mir-877, mmu-mir-879, mmu-mir-92a-1,
mmu-mir-92b, mmu-mir-93, mmu-mir-9769, mmu-mir-98
